Gene set: monocytes
Species: Homo sapiens
Database: Harmonizome dataset Phosphosite Textmining Biological Term Annotations
Set type: biological term
Association: protein-biological term associations by occurrence of biological term in abstracts of publications describing phosphosite on protein
Measurement: association by text-mining

Genes (64):
- AKT1 (AKT serine/threonine kinase 1)
- ATF2 (activating transcription factor 2)
- BAD (BCL2 associated agonist of cell death)
- BCL10 (BCL10 immune signaling adaptor)
- BTK (Bruton tyrosine kinase)
- CANX (calnexin)
- CCR5 (C-C motif chemokine receptor 5)
- CD300LF (CD300 molecule like family member f)
- CD44 (CD44 molecule (IN blood group))
- CDC25C (cell division cycle 25C)
- CDK1 (cyclin dependent kinase 1)
- CDK2 (cyclin dependent kinase 2)
- CEBPA (CCAAT enhancer binding protein alpha)
- CEBPB (CCAAT enhancer binding protein beta)
- CIITA (class II major histocompatibility complex transactivator)
- CSF1R (colony stimulating factor 1 receptor)
- CSF3R (colony stimulating factor 3 receptor)
- DAB1 (DAB adaptor protein 1)
- EP300 (EP300 lysine acetyltransferase)
- F11R (F11 receptor)
- FXYD1 (FXYD domain containing ion transport regulator 1)
- GSK3B (glycogen synthase kinase 3 beta)
- HNRNPD (heterogeneous nuclear ribonucleoprotein D)
- HSPB1 (heat shock protein family B (small) member 1)
- IRAK1 (interleukin 1 receptor associated kinase 1)
- IRF8 (interferon regulatory factor 8)
- JUN (Jun proto-oncogene, AP-1 transcription factor subunit)
- LAT2 (linker for activation of T cells family member 2)
- LYN (LYN proto-oncogene, Src family tyrosine kinase)
- MAP2K1 (mitogen-activated protein kinase kinase 1)
- MAP2K2 (mitogen-activated protein kinase kinase 2)
- MAP2K3 (mitogen-activated protein kinase kinase 3)
- MAP2K6 (mitogen-activated protein kinase kinase 6)
- MAP3K8 (mitogen-activated protein kinase kinase kinase 8)
- MAPK1 (mitogen-activated protein kinase 1)
- MAPK14 (mitogen-activated protein kinase 14)
- MAPK3 (mitogen-activated protein kinase 3)
- MAPK8 (mitogen-activated protein kinase 8)
- MEF2C (myocyte enhancer factor 2C)
- MEFV (MEFV innate immunity regulator, pyrin)
- NFKBIA (NFKB inhibitor alpha)
- NOS3 (nitric oxide synthase 3)
- OTUB1 (OTU deubiquitinase, ubiquitin aldehyde binding 1)
- PARP1 (poly(ADP-ribose) polymerase 1)
- PFKFB3 (6-phosphofructo-2-kinase/fructose-2,6-biphosphatase 3)
- PLA2G4A (phospholipase A2 group IVA)
- PLAU (plasminogen activator, urokinase)
- PPARG (peroxisome proliferator activated receptor gamma)
- PRKCD (protein kinase C delta)
- PTK2 (protein tyrosine kinase 2)
- PTK2B (protein tyrosine kinase 2 beta)
- RANBP3 (RAN binding protein 3)
- RBM4 (RNA binding motif protein 4)
- RELA (RELA proto-oncogene, NF-kB subunit)
- S100A9 (S100 calcium binding protein A9)
- SLAMF1 (signaling lymphocytic activation molecule family member 1)
- SRC (SRC proto-oncogene, non-receptor tyrosine kinase)
- STAT1 (signal transducer and activator of transcription 1)
- STAT3 (signal transducer and activator of transcription 3)
- SYK (spleen associated tyrosine kinase)
- TIRAP (TIR domain containing adaptor protein)
- TLR4 (toll like receptor 4)
- WWOX (WW domain containing oxidoreductase)
- ZAP70 (zeta chain of T cell receptor associated protein kinase 70)
